establishment of protein localization to chromatin
Sus scrofa, Gene Ontology annotations

The directed movement of a protein to a part of a chromosome that is organized into chromatin.

Identifier: GO:0071169
Synonyms: establishment of protein localisation to chromatin
Parent terms: is a establishment of protein localization to chromosome
Aspect: biological process
Evidence codes: IBA biological aspect of ancestor; IEA electronic annotation

Genes annotated directly (5):
- CTCFL (CCCTC-binding factor like): involved in, IEA
- LRWD1 (leucine rich repeats and WD repeat domain containing 1): involved in, IBA; IEA
- MACROH2A2 (macroH2A.2 histone): involved in, IEA
- NIPBL (NIPBL cohesin loading factor): involved in, IBA
- PARP1 (poly(ADP-ribose) polymerase 1): involved in, IEA
